# Infantile encephalopathy

Organism: Homo sapiens
Source: Human Phenotype Ontology gene annotations

Encephalopathy with onset in the infantile period.

Genes with this phenotype in their diseases (7):
- CCDC88A (coiled-coil and HOOK domain protein 88A): PEHO-like syndrome (OMIM:617507)
- D2HGDH (D-2-hydroxyglutarate dehydrogenase): D-2-hydroxyglutaric aciduria 1 (OMIM:600721)
- GCDH (glutaryl-CoA dehydrogenase): glutaryl-CoA dehydrogenase deficiency (OMIM:231670)
- SLC19A3 (solute carrier family 19 member 3): Infantile spasms-psychomotor retardation-progressive brain atrophy-basal ganglia disease syndrome (ORPHA:263410, frequent)
- STXBP1 (syntaxin binding protein 1): developmental and epileptic encephalopathy, 4 (OMIM:612164)
- TSEN54 (tRNA splicing endonuclease subunit 54): pontocerebellar hypoplasia type 4 (OMIM:225753)
- ZNHIT3 (zinc finger HIT-type containing 3): PEHO syndrome (OMIM:260565)

Identifier: HP:0007105
Parent terms: is a Encephalopathy
